Organism: Homo sapiens
Source: MSigDB 2026.2.Hs, GO biological process

Members (52):
HMGB1, PAXIP1, RAG2, EXOSC6, HSPD1, IL4, NCAPH, RIF1, MSH3, RAG1, NFKBIZ, SANBR, TP53BP1, HMCES, TCF3, CLCF1, XRCC4, CCR6, PMS2, PARP3, TFRC, RNF168, BATF, SHLD2, SMC4,
YY1, MSH6, MAD2L2, KMT5C, NHEJ1, NBN, RNF8, MSH2, PCYT1A, EXOSC3, KMT5B, TNFSF4, SUPT6H, SMC2, SLC15A4, TNFSF13, SHLD3, HMGB2, LIG4, TGFB1, IL10, PRKDC, DCAF1, CYREN, SHLD1,
CD40LG, MLH1

Set: GOBP_SOMATIC_DIVERSIFICATION_OF_IMMUNE_RECEPTORS_VIA_GERMLINE_RECOMBINATION_WITHIN_A_SINGLE_LOCUS
somatic diversification of immune receptors via germline recombination within a single locus
Exact source: GO:0002562
